Organism: Mus musculus
Source: miEAA, GO Annotations indirect mature

microRNAs (12):
mmu-miR-5127 mmu-miR-409-3p mmu-miR-466f-3p mmu-miR-150-5p mmu-miR-497b mmu-miR-140-3p mmu-miR-467f mmu-miR-340-5p mmu-miR-362-3p mmu-miR-466q mmu-miR-329-3p mmu-miR-669c-3p

microRNA set: forebrain ventricular zone progenitor cell division (GO:0021869)
